Transcription factor: PRDM11 (PR/SET domain 11)
Organism: Homo sapiens
Source: TFLink, small- and large-scale evidence

Targets (3513):
AACS, AANAT, AARS1, AARSD1, AASDHPPT, AATF, ABAT, ABCA3, ABCA7, ABCB10, ABCB9, ABCC11, ABCD2, ABCF3, ABHD10, ABHD11, ABHD14A, ABHD14A-ACY1, ABHD14B, ABHD16A, ABHD6, ABITRAM, ABR, ABTB2, ACAA2,
ACAD10, ACAD8, ACADM, ACADVL, ACAP2, ACAT1, ACAT2, ACBD4, ACBD6, ACCS, ACD, ACE, ACER2, ACLY, ACO1, ACOT13, ACOX3, ACP1, ACP6, ACSL1, ACSL3, ACSL4, ACSL6, ACTB, ACTN4,
ACTR6, ACTR8, ACYP1, ADAM10, ADAM11, ADAM15, ADAMTS6, ADAMTSL4, ADAT2, ADCK1, ADCK5, ADGRF3, ADH5, ADIPOR2, ADK, ADO, ADORA2A, ADPGK, AEBP2, AFF1, AFG2A, AFG3L2, AFTPH, AGBL3, AGBL5,
AGFG2, AGK, AGL, AGPAT3, AGPAT5, AHCTF1, AHCY, AHCYL1, AHSA2P, AIFM1, AK3, AK7, AKAP13, AKAP19, AKAP9, AKIP1, AKIRIN2, AKR1D1, AKR7A2, AKT2, AKT3, AKTIP, ALAD, ALAS1, ALDH16A1,
ALDH1A3, ALDH2, ALDH3A2, ALDOA, ALDOC, ALG2, ALG3, ALG5, ALG8, ALKBH2, ALKBH5, ALPK1, ALYREF, AMACR, AMBRA1, AMD1, AMDHD1, AMH, AMZ2, ANAPC1, ANAPC11, ANAPC13, ANAPC2, ANAPC7, ANGEL2,
ANKAR, ANKHD1, ANKHD1-EIF4EBP3, ANKLE2, ANKRD11, ANKRD12, ANKRD13A, ANKRD18B, ANKRD24, ANKRD26, ANKRD34A, ANKRD34B, ANKRD37, ANKRD42, ANKRD52, ANKRD54, ANKRD63, ANKRD7, ANKZF1, ANO6, ANP32E, ANXA3, ANXA4, AOPEP, AP1G2,
AP1M1, AP1S3, AP3B1, AP3S1, AP5M1, APBA3, APBB3, APC, APC2, APEX2, API5, APIP, APLF, APOLD1, APOO, APTX, AQP11, ARAP1, ARB2A, ARF4, ARFIP1, ARHGAP11A, ARHGAP11B, ARHGAP21, ARHGAP26,
ARHGAP31, ARHGAP44, ARHGEF37, ARHGEF6, ARHGEF7, ARHGEF9, ARID1A, ARID2, ARID4B, ARIH1, ARK2N, ARL1, ARL13B, ARL15, ARL16, ARL3, ARL5A, ARL6IP1, ARMC2, ARMC5, ARMC6, ARMC7, ARMC8, ARPC1B, ARPC2,
ARPC5L, ARPIN, ARPIN-AP3S2, ARRB2, ARRDC3, ARSG, ARSK, ASB3, ASB7, ASB8, ASCC1, ASCC2, ASDURF, ASF1B, ASH1L, ASNS, ASNSD1, ASPNAT, ASXL1, ASXL2, ATAD2B, ATAD3A, ATF4, ATF5, ATF7IP,
ATG10, ATG12, ATG16L2, ATG2B, ATG3, ATG5, ATG7, ATG9A, ATL1, ATL2, ATN1, ATOH1, ATP10D, ATP11C, ATP13A2, ATP13A4, ATP1A1, ATP1B1, ATP2B1, ATP5F1A, ATP5MC2, ATP5ME, ATP5MG, ATP5PB, ATP5PO,
ATP6V0A1, ATP6V0E2, ATP6V1B2, ATP6V1C1, ATP6V1C2, ATP6V1D, ATP6V1F, ATP6V1H, ATP8B1, ATP8B2, ATP9B, ATPAF2, ATRX, ATXN7, ATXN7L3B, AUNIP, AURKA, AUTS2, AVPI1, AVPR1B, AXDND1, B3GALNT1, B3GNT5, B4GALNT1, B4GALT6,
B9D1, BACH2, BANF1, BANK1, BANP, BAP1, BARHL1, BASP1, BAX, BAZ2B, BBOF1, BBS2, BBS9, BCAR3, BCAT1, BCL10, BCL11A, BCL2, BCL2L12, BCL6, BCL7A, BCLAF1, BCOR, BCORL1, BCR,
BFSP1, BHLHE40, BHLHE41, BICDL1, BICRA, BIRC2, BIRC6, BLCAP, BLOC1S2, BLOC1S4, BLTP1, BLTP2, BMP6, BMPER, BNIP3, BOLL, BORA, BORCS5, BORCS7, BORCS7-ASMT, BORCS8, BRAP, BRCA1, BRCA2, BRD10,
BRD2, BRF1, BRK1, BRME1, BRPF1, BRSK1, BSCL2, BSG, BST1, BST2, BTD, BTF3, BTG1, BUD13, BYSL, BZW1, C11orf71, C12orf43, C14orf132, C15orf40, C15orf61, C17orf75, C18orf32, C18orf54, C19orf53,
C1GALT1C1, C1orf174, C1orf35, C1orf50, C1orf74, C1QBP, C22orf23, C2CD3, C2CD5, C2orf15, C2orf42, C3orf18, C3orf38, C3orf70, C4orf36, C4orf46, C5orf34, C6orf136, C8G, C8orf44, C9orf72, CAAP1, CAB39, CABIN1, CACFD1,
CACNA2D4, CADPS, CAGE1, CALHM6, CALM1, CALM2, CALM3, CAMKMT, CAMSAP1, CAMSAP2, CAMSAP3, CAMTA2, CANT1, CANX, CAPN10, CAPNS1, CAPRIN2, CARD8, CARINH, CARNMT1, CARS2, CASC3, CASKIN2, CASP2, CAST,
CAT, CATSPERD, CAVIN3, CBFA2T2, CBFB, CBLN2, CBR1, CBX5, CBY1, CC2D1A, CC2D1B, CCDC106, CCDC110, CCDC117, CCDC12, CCDC121, CCDC125, CCDC126, CCDC127, CCDC134, CCDC150, CCDC163, CCDC167, CCDC174, CCDC18,
CCDC24, CCDC30, CCDC38, CCDC39, CCDC47, CCDC59, CCDC6, CCDC61, CCDC68, CCDC7, CCDC77, CCDC83, CCDC87, CCDC97, CCND2, CCNDBP1, CCNE2, CCNI, CCNL1, CCNO, CCNQ, CCNT1, CCNT2, CCNY, CCPG1,
CCS, CCT2, CCT3, CCT6A, CCT8, CD164, CD274, CD320, CD55, CDAN1, CDC14B, CDC42, CDC42SE1, CDC42SE2, CDC50A, CDC7, CDCA5, CDH20, CDK17, CDK18, CDK2AP1, CDK4, CDK5R1, CDK5RAP2, CDK6,
CDK8, CDKL1, CDKN2AIP, CDKN2B, CDKN2C, CDNF, CDPF1, CDR2, CDS2, CDT1, CEBPG, CEBPZ, CEBPZOS, CECR2, CELF1, CELF6, CELSR1, CEMIP2, CEMP1, CENATAC, CENPA, CENPBD1P, CENPF, CENPI, CENPK,
CENPO, CENPP, CENPS, CENPS-CORT, CENPT, CENPU, CEP104, CEP135, CEP15, CEP170, CEP19, CEP20, CEP250, CEP295, CEP43, CEP57L1, CEP63, CEP68, CEP76, CEP78, CEP85, CFAP119, CFAP161, CFAP206, CFAP20DC,
CFAP36, CFAP410, CFAP418, CFAP52, CFAP53, CFAP61, CFAP96, CFDP1, CFLAR, CGB7, CGGBP1, CHAF1A, CHCHD10, CHCHD4, CHCHD7, CHD1, CHD8, CHD9, CHFR, CHGB, CHIC2, CHKA, CHKB, CHKB-CPT1B, CHLSN,
CHML, CHMP1B, CHMP2A, CHMP2B, CHMP3, CHMP7, CHN1, CHN2, CHORDC1, CHPF, CHPT1, CHST2, CHSY1, CHTOP, CIAO3, CIB1, CIC, CIPC, CISD3, CIZ1, CKLF, CKLF-CMTM1, CKS2, CLASP2, CLCC1,
CLCN2, CLCN3, CLCN5, CLGN, CLHC1, CLIC4, CLK3, CLN5, CLN8, CLNS1A, CLOCK, CLSPN, CLTA, CMSS1, CMTR2, CNGA1, CNIH1, CNKSR2, CNN3, CNOT1, CNOT2, CNOT4, CNOT6L, CNOT8, CNOT9,
CNP, CNPPD1, CNPY2, CNR1, CNST, CNTLN, CNTN5, CNTROB, COA5, COBLL1, COG2, COG6, COG7, COL19A1, COL4A3, COL4A4, COMMD2, COMMD3, COMMD3-BMI1, COMMD4, COMMD8, COP1, COPG1, COPG2, COPZ1,
COQ2, COQ6, COQ8A, CORO2B, CORO6, CORO7, COX10, COX14, COX15, COX17, COX19, COX4I1, COX6A1, COXFA4, CPD, CPEB2, CPLANE2, CPNE1, CPPED1, CPSF1, CPSF7, CPT1C, CPTP, CPVL, CRACD,
CRADD, CREB1, CREB3L2, CREB3L4, CREBZF, CRELD1, CREM, CRIPAK, CRIPT, CRK, CRNKL1, CROT, CRPPA, CRTC3, CRYBG3, CRYL1, CRYZ, CS, CSAD, CSDE1, CSNK1A1, CSNK1E, CSNK2A2IP, CSTF1, CT62,
CTBP1, CTDP1, CTDSP1, CTDSP2, CTDSPL2, CTH, CTSC, CTTNBP2, CUTC, CWF19L2, CXCR5, CXorf38, CXorf58, CXXC5, CYB561, CYB5B, CYB5D1, CYCS, CYP1A1, CYP1B1, CYP26A1, CYP2E1, CYP2R1, CYP39A1, CYREN,
CYRIB, CYSRT1, CYTH2, CZIB, DAB1, DAD1, DAGLB, DALRD3, DAP3, DAZAP1, DCAF12, DCAF17, DCAF6, DCAF8, DCLRE1C, DCP2, DCPH1, DCTD, DCTN1, DCTN5, DCUN1D4, DCXR, DDHD2, DDIAS, DDX11,
DDX17, DDX18, DDX19B, DDX27, DDX39A, DDX3X, DDX41, DDX42, DDX56, DDX59, DDX6, DEDD2, DEGS2, DEMA1, DENND1B, DENND2B, DENND5A, DENND5B, DENND6A, DENR, DESI1, DFFB, DGAT1, DGKE, DGKG,
DGLUCY, DGUOK, DHCR24, DHCR7, DHDDS, DHFR2, DHODH, DHRS7, DHRS7B, DHX15, DHX34, DHX9, DIAPH2, DICER1, DIDO1, DIPK1A, DIPK2A, DIS3, DISP2, DISP3, DIXDC1, DLAT, DLD, DLEU1, DLG4,
DLX2, DLX6, DMAC2L, DMRT2, DNAAF10, DNAAF19, DNAAF4, DNAI1, DNAI7, DNAJA1, DNAJA3, DNAJB1, DNAJB11, DNAJB2, DNAJB4, DNAJB6, DNAJB9, DNAJC11, DNAJC14, DNAJC19, DNAJC22, DNAJC28, DNAJC4, DNAJC5, DNASE1,
DNM1, DNMT1, DNMT3A, DNPH1, DOCK4, DOCK8, DONSON, DPF2, DPH1, DPH5, DPH6, DPY19L3, DPYSL2, DRC5, DRC8, DSG2, DSN1, DST, DSTYK, DTL, DTNB, DTNBP1, DTWD1, DUS2, DUSP10,
DUSP16, DUSP18, DUSP28, DUSP6, DUT, DYM, DYNC2H1, DYNC2I1, DYNC2I2, DYNC2LI1, DYNLT2B, DYRK1B, DZANK1, E2F6, E2F7, E2F8, EBP, ECE2, ECHDC2, ECI2, ECPAS, EDC4, EEF1A1, EEF1AKMT1, EEF1AKMT2,
EEF1AKMT4, EEF1AKMT4-ECE2, EEF1D, EEF1G, EEF2, EFCAB5, EFCAB6, EFHC1, EFNA1, EFNB1, EFNB2, EFR3B, EFTUD2, EGLN1, EGLN2, EGR3, EHBP1L1, EID1, EID2B, EIF1, EIF1AD, EIF1B, EIF2A, EIF2AK1, EIF2B1,
EIF2B3, EIF2B4, EIF2D, EIF2S1, EIF2S2, EIF3G, EIF3H, EIF3K, EIF3L, EIF4A2, EIF4E2, EIF4ENIF1, EIF4G1, EIF4G3, EIF5A2, EIPR1, ELAC2, ELAPOR2, ELF1, ELF2, ELL2, ELOF1, ELOVL1, ELOVL3, ELOVL5,
ELOVL7, ELP1, ELP2, ELP4, ELP6, EMC10, EMC6, EMC8, EML6, EMSY, EMX1, ENC1, ENDOG, ENKUR, ENO2, ENOPH1, ENSA, ENTPD6, EOGT, EOMES, EP300, EP400, EP400P1, EPC1, EPDR1,
EPG5, EPHA3, EPHA4, EPHB2, EPHX1, EPRS1, EPS15L1, EPSTI1, ERAL1, ERBB3, ERCC2, ERCC5, ERCC6, ERCC6L2, ERCC8, ERGIC3, ERICH1, ERICH5, ERN1, ERO1B, ERRFI1, ERVK3-1, ESR2, ESYT1, ESYT2,
ETFB, ETFDH, ETFRF1, ETV3, ETV5, ETV7, EVI5, EXO1, EXOC2, EXOC5, EXOC8, EXOSC1, EXOSC10, EXOSC2, EXOSC4, EXOSC6, EXOSC8, EXOSC9, EXT2, EZH1, EZH2, F8, FAABTP, FADD, FADS1,
FADS2, FAF1, FAHD1, FAM133B, FAM156A, FAM161A, FAM161B, FAM167A, FAM171A2, FAM171B, FAM187A, FAM193B, FAM199X, FAM219A, FAM219B, FAM220A, FAM222A, FAM222B, FAM227A, FAM227B, FAM228B, FAM234B, FAM43A, FAM47E, FAM78A,
FAM81A, FAN1, FANCL, FAR1, FARS2, FAU, FBL, FBN1, FBN2, FBRS, FBRSL1, FBXL18, FBXL3, FBXL5, FBXO15, FBXO21, FBXO22, FBXO31, FBXO32, FBXO4, FBXO41, FBXO46, FBXO48, FBXO7, FBXO9,
FBXW2, FBXW5, FBXW7, FCHSD2, FCRLB, FDFT1, FEM1B, FER, FGD4, FGF20, FGF9, FGFR1, FGFR1OP2, FHDC1, FHOD3, FIGNL1, FILIP1L, FIP1L1, FIS1, FIZ1, FJX1, FKBP1A, FKBP2, FKBP7, FLYWCH1,
FLYWCH2, FMC1, FMNL1, FMO5, FNBP4, FNTA, FOCAD, FOSB, FOSL2, FOXA3, FOXF1, FOXN2, FPGT, FRAS1, FRMD8, FRY, FSAF1, FSIP1, FTCDNL1, FTSJ3, FUBP1, FUCA1, FUNDC2, FUT8, FXR1,
FYN, FYTTD1, FZD1, FZD2, FZD3, FZD4, FZD6, FZD8, FZR1, G3BP2, GAB3, GABARAPL1, GABPB1, GABRA6, GABRB2, GAK, GALNT10, GALNT14, GALNT18, GAN, GANC, GAPDH, GAR1, GAREM1, GARIN5A,
GARRE1, GATA4, GATD3B, GATM, GCA, GCC2, GCHFR, GCLM, GDF5, GDF7, GDPD5, GDPGP1, GEMIN2, GEMIN6, GEN1, GET1, GFOD1, GFOD2, GFPT1, GGA2, GGH, GGNBP2, GGPS1, GID4, GINS1,
GINS3, GIPC1, GIPC2, GIT2, GJB2, GJC1, GLCCI1, GLDC, GLE1, GLMP, GLS, GLT8D1, GLUL, GMCL1, GMPS, GNA11, GNAI2, GNAL, GNAS, GNAZ, GNB1L, GNB4, GNE, GNL1, GNPAT,
GNPDA2, GNPTAB, GOLGA1, GOLGA2, GOLGA4, GOLGA8A, GOLGA8B, GOLIM4, GOPC, GORAB, GORASP1, GPAA1, GPATCH11, GPATCH8, GPBP1, GPBP1L1, GPHN, GPI, GPLD1, GPM6A, GPM6B, GPN1, GPR101, GPR137, GPR87,
GPRC5B, GPSM2, GPSM3, GPT2, GPX7, GRAMD1B, GRB2, GRHL1, GRHPR, GRIK4, GRIN2A, GRIN2C, GRK4, GRP, GRPEL2, GRWD1, GSE1, GSK3B, GSR, GSX2, GTF2B, GTF2F1, GTF2H3, GTF3A, GTF3C1,
GTF3C5, GTPBP10, GTPBP3, GTSE1, GUK1, GVQW3, GXYLT1, GYG1, GYS1, GZF1, H1-2, H1-4, H2AC11, H2AC6, H2BC11, H2BC15, H2BC18, H2BC4, H3-3A, H3C1, HACD1, HACL1, HACL2, HAGH, HAS3,
HAT1, HAUS2, HAUS3, HAUS6, HAUS8, HAX1, HBS1L, HDAC10, HDAC3, HDHD2, HDHD3, HEATR3, HEATR5A, HEATR5B, HECTD1, HELQ, HEMK2, HENMT1, HEXA, HEXD, HEXIM1, HEY1, HEY2, HFE, HFM1,
HGH1, HGS, HILPDA, HINFP, HINT1, HIRA, HK2, HLA-DMA, HLTF, HMGB1, HMGCR, HMGN1, HMGN2, HMGXB3, HMGXB4, HMMR, HMOX2, HNRNPA0, HNRNPA1, HNRNPD, HNRNPDL, HNRNPH1, HNRNPH3, HNRNPK, HNRNPL,
HNRNPLL, HNRNPM, HNRNPU, HOOK2, HOOK3, HOXA1, HOXA6, HOXA7, HOXB9, HP1BP3, HPSE, HS3ST3B1, HS6ST3, HSD11B1L, HSD11B2, HSD17B1, HSD17B4, HSD17B6, HSDL2, HSPA14, HSPA4, HSPA4L, HSPA6, HSPA9, HSPB9,
HSPD1, HSPE1, HSPE1-MOB4, HTATIP2, HTD2, HTR7, HYKK, HYLS1, HYOU1, IARS1, ICA1, ICA1L, ID2, IDE, IDH2, IDH3A, IDS, IER3, IFNAR1, IFT122, IFT172, IFT27, IFT70A, IGF1R, IGF2BP2,
IGFL4, IGFLR1, IGSF10, IGSF3, IL10RA, IL12A, IL1RAP, IL4I1, IL5, IL5RA, IL6R, ILF3, ILRUN, IMMP1L, IMMP2L, IMMT, IMPA2, ING1, ING3, INHBB, INO80B, INO80C, INPP4B, INSM1, INTS10,
INTS11, INTS13, INTS3, INTS7, IPO11, IPO4, IPO7, IPO9, IQCC, IQCE, IREB2, IRF1, IRF2, IRF2BP2, IRF2BPL, IRF3, IRF4, IRGQ, IRX5, ISCU, ISL2, ISOC1, ITGAV, ITGB1, ITGB3BP,
ITGB4, JADE1, JAGN1, JAM3, JMJD4, JMJD6, JPT2, JSRP1, JUNB, KANK1, KANSL1, KANSL2, KARS1, KAT14, KAT2A, KAT2B, KATNAL2, KATNIP, KAZALD1, KBTBD11, KBTBD12, KBTBD3, KBTBD6, KCNA2, KCNAB2,
KCNC3, KCNH1, KCNIP2, KCNQ5, KCNS3, KCTD11, KCTD12, KDM1B, KDM3A, KDM3B, KDM4B, KDM7A, KDM8, KDSR, KHDRBS1, KHDRBS2, KHDRBS3, KHK, KIAA0586, KIAA1143, KIAA1586, KIF15, KIF18A, KIF1B, KIF22,
KIF23, KIF27, KIF2A, KIF2C, KIF3A, KIF4A, KIFAP3, KIFC1, KIFC2, KLC2, KLF13, KLF15, KLHL17, KLHL2, KLHL22, KLHL24, KLHL27, KLHL42, KLHL7, KLHL8, KMT2A, KMT2E, KMT5A, KNL1, KPNA1,
KPNA3, KPNA5, KPNB1, KRAS, KRI1, KRR1, KRTCAP2, KSR2, KTI12, KYAT1, L2HGDH, L3HYPDH, L3MBTL3, LACC1, LACTB, LAMC1, LAP3, LAPTM4A, LARGE2, LAS1L, LATS1, LBR, LCA5L, LCORL, LDHA,
LEF1, LEMD2, LENG8, LETM1, LIAS, LIG3, LIG4, LIN54, LIN7B, LIN9, LINS1, LIPT2, LMAN1, LMBRD2, LMCD1, LMF1, LMF2, LMO2, LMO7, LMTK2, LMTK3, LNPEP, LNPK, LNX2, LONP1,
LONP2, LONRF3, LPCAT3, LPGAT1, LRCH1, LRCH3, LRFN2, LRIF1, LRP2BP, LRP3, LRP6, LRP8, LRPAP1, LRRC14, LRRC20, LRRC27, LRRC4, LRRC43, LRRC57, LRRC8A, LRRC8C, LRRC8D, LRRD1, LRRFIP1, LRRFIP2,
LRRIQ3, LSM1, LSM2, LSM4, LSM7, LSM8, LTBP3, LTBP4, LUC7L2, LUZP1, LYAR, LYPLA1, LYPLAL1, LYRM4, LYSMD3, MACF1, MAD1L1, MAD2L1, MAEA, MAFB, MAGEF1, MAGIX, MALT1, MAN1A2, MAN1B1,
MAN1C1, MAN2A2, MAN2B2, MANBAL, MAP1LC3B, MAP2K2, MAP2K7, MAP3K11, MAP3K14, MAP3K8, MAP4K1, MAP4K3, MAP4K5, MAP9, MAPK12, MAPK14, MAPK6, MAPK7, MAPK8, MAPK8IP3, MAPKAP1, MAPKAPK3, MAPKAPK5, MAPKBP1, MAPRE2,
MAPRE3, MARCHF3, MARCHF9, MARF1, MARK3, MARVELD1, MASP1, MAST1, MAST4, MAT2A, MATCAP2, MATR3, MAVS, MAX, MBD1, MBD2, MBD3, MBD4, MBLAC2, MBNL1, MBNL3, MBTD1, MBTPS1, MC5R, MCAM,
MCAT, MCCC1, MCM2, MCM3AP, MCM4, MCM5, MCM8, MCM9, MCMBP, MCOLN1, MCOLN3, MCPH1, MCRS1, MCUB, MDFIC, MDGA1, MDH1, MDM2, MDN1, MDP1, ME2, MECR, MED12L, MED13, MED14,
MED17, MED20, MED4, MEF2B, MEF2C, MEGF8, MEIS2, MELTF, MEPCE, MESD, MEST, METTL15, METTL22, METTL23, METTL25, METTL3, METTL6, METTL8, MEX3B, MFAP3L, MFSD11, MGA, MGLL, MGST3, MIA2,
MIB1, MIB2, MICAL3, MICOS13, MICU2, MID1, MIDEAS, MIGA2, MINDY2, MINK1, MIS18A, MIS18BP1, MISP3, MIXL1, MKLN1, MKNK2, MKRN1, MKS1, MLH3, MLLT3, MLST8, MMACHC, MMADHC, MMP11, MN1,
MNS1, MNT, MOB1A, MOB4, MOCS2, MOGS, MOK, MORF4L1, MORF4L2, MORN1, MORN5, MPC2, MPDU1, MPHOSPH8, MPHOSPH9, MPLKIP, MPP1, MPPE1, MRGBP, MROH1, MRPL12, MRPL14, MRPL17, MRPL19, MRPL24,
MRPL34, MRPL36, MRPL40, MRPL45, MRPL49, MRPL53, MRPL54, MRPL57, MRPS15, MRPS18B, MRPS18C, MRPS23, MRPS25, MRPS6, MRS2, MRTFA, MRTFB, MSH2, MSL2, MSMO1, MST1, MTCH2, MTCL1, MTDH, MTERF2,
MTFMT, MTG1, MTHFD1, MTHFS, MTHFSD, MTIF3, MTNAP1, MTR, MTURN, MUS81, MVB12A, MX1, MXD1, MXD4, MXI1, MYBBP1A, MYBL1, MYC, MYCBP, MYCBP2, MYEF2, MYL12A, MYL12B, MYL5, MYLIP,
MYO15B, MYO19, MYO1B, MYO5A, MYO5C, MYO6, MYO9B, MYPOP, N4BP2, NAA16, NAA20, NAA25, NAA35, NAA38, NAAA, NAALADL2, NABP1, NADK, NADSYN1, NAE1, NAGK, NALF2, NAMPT, NAP1L1, NAP1L4,
NAPA, NAPB, NAPEPLD, NAPG, NARF, NARS1, NAT10, NAT9, NBEA, NBEAL1, NBN, NBPF1, NBPF11, NBPF12, NBPF3, NBPF9, NBR1, NCAM2, NCAPD3, NCAPH2, NCOA1, NCOA3, NCOA4, NCOA7, NCR3LG1,
NDE1, NDEL1, NDFIP1, NDFIP2, NDUFA11, NDUFA12, NDUFA3, NDUFA6, NDUFA8, NDUFAF1, NDUFAF2, NDUFAF6, NDUFAF7, NDUFB6, NDUFS6, NDUFS7, NDUFV3, NECTIN1, NEDD4, NEDD4L, NEGR1, NEIL1, NEIL2, NEIL3, NEK1,
NELFA, NELL1, NEO1, NEUROG2, NF1, NFATC3, NFE2L2, NFIA, NFKBIA, NFKBID, NFRKB, NFU1, NFX1, NFYA, NFYC, NGFR, NGLY1, NHEJ1, NIBAN3, NINJ1, NIPA2, NIPAL1, NIPAL4, NIPSNAP2, NIT1,
NIT2, NKRF, NKX3-1, NLN, NME2, NMNAT2, NMRAL1, NMRK1, NMT2, NMU, NOA1, NOAZFP, NOB1, NOC2L, NOD1, NOL4L, NOL8, NOP14, NOP53, NOP56, NOS1AP, NPHP1, NPHP4, NPLOC4, NPM1,
NPRL3, NQO2, NR1D1, NR1I2, NR3C1, NR4A3, NRBP1, NREP, NRF1, NRG2, NRROS, NRSN2, NSMCE2, NSMCE3, NSUN2, NSUN3, NSUN5, NT5C3A, NT5DC3, NT5M, NTHL1, NTN4, NUDCD2, NUDCD3, NUDT16,
NUDT17, NUDT18, NUDT3, NUDT4, NUDT4B, NUDT6, NUDT7, NUP107, NUP153, NUP210, NUP214, NUP43, NUP50, NUP62, NUSAP1, NXF1, NXPE3, NXT1, OAF, OARD1, OAZ1, OAZ2, OBI1, OBSCN-AS1, OCC1,
OCEL1, OCIAD1, OCRL, ODAD3, ODAD4, ODC1, ODR4, OGFOD2, OGFOD3, OIP5, OMA1, OPA1, OPN3, ORAI3, ORC3, ORMDL1, OSBPL6, OSCAR, OSGEPL1, OSGIN2, OSTF1, OTUD3, OTUD4, OTUD5, OTUD6B,
OTUD7A, OTUD7B, OXCT1, OXSM, OXTR, P2RX4, P2RY14, P3H1, P3H3, P4HTM, PA2G4, PAAT, PABIR1, PABIR2, PACC1, PACS2, PADI2, PAG1, PAIP2, PAK1, PAK2, PALB2, PAM, PAM16, PAPOLA,
PAPSS1, PAQR8, PARD6A, PARD6B, PARK7, PARN, PARP1, PARP12, PARP3, PARP4, PARP6, PARP8, PATL1, PATZ1, PAXBP1, PBX4, PCBP1, PCBP2, PCBP4, PCCB, PCDH9, PCDHGB5, PCGF1, PCGF6, PCIF1,
PCMT1, PCMTD1, PCNA, PCNX3, PCSK4, PCYOX1, PDCD10, PDCD2L, PDCD5, PDCL, PDE2A, PDE4DIP, PDE8A, PDE9A, PDGFD, PDHX, PDIA5, PDIK1L, PDK3, PDLIM5, PDLIM7, PDP1, PDPK1, PDRG1, PDSS1,
PDZD11, PDZD7, PER1, PET117, PEX12, PEX14, PEX2, PEX26, PEX3, PEX6, PFDN2, PFKFB3, PFKFB4, PFN2, PFN4, PGAM1, PGBD3, PGD, PGK1, PGLS, PGM1, PGM2, PGM3, PGP, PGRMC2,
PHACTR4, PHC3, PHF10, PHF11, PHF12, PHF14, PHF19, PHF20, PHF7, PHLDB1, PHOSPHO1, PHRF1, PHTF2, PI4KB, PIAS2, PIAS3, PIAS4, PIBF1, PIERCE2, PIGC, PIGF, PIGG, PIGH, PIGK, PIGN,
PIGP, PIGS, PIGX, PIH1D1, PIK3CA, PIK3R3, PINK1, PIP4P2, PIP5K1A, PIP5K1B, PIPOX, PISD, PITPNB, PIWIL4, PJA2, PJVK, PKD2L2, PKIG, PKM, PKMYT1, PLA2G12A, PLA2G15, PLA2G4C, PLA2G7, PLAAT3,
PLAG1, PLBD2, PLCB1, PLCB4, PLCG1, PLCL1, PLEC, PLEKHA2, PLEKHA3, PLEKHA8, PLEKHG2, PLEKHH3, PLEKHJ1, PLEKHO1, PLK1, PLK4, PLPP1, PLPP3, PLS1, PLSCR1, PLSCR2, PLXNA2, PLXNC1, PMAIP1, PMP22,
PMS1, PNISR, PNMA1, PNMA8B, PNO1, PNP, PNPLA6, PNPLA8, PNRC1, POC1A, POFUT2, POFUT3, POGLUT1, POGLUT3, POLA2, POLD3, POLE, POLE2, POLG2, POLH, POLI, POLN, POLR1A, POLR1B, POLR1D,
POLR1H, POLR2A, POLR2B, POLR2C, POLR2F, POLR2G, POLR2H, POLR2I, POLR2J3, POLR2L, POLR2M, POLR3B, POLR3F, POLR3G, POLR3H, POLR3K, POLRMT, POM121, POM121C, POMT1, POP4, POP7, POU2F1, POU2F2, PPA2,
PPAN, PPARGC1B, PPCDC, PPCS, PPFIA3, PPHLN1, PPIL6, PPM1H, PPM1K, PPM1L, PPME1, PPP1CB, PPP1R10, PPP1R12B, PPP1R37, PPP1R8, PPP2CA, PPP2R3B, PPP2R5A, PPP2R5C, PPP2R5D, PPP3CA, PPP3R1, PPP4R1, PPP4R3A,
PPP5C, PPP6C, PPP6R1, PPRC1, PPTC7, PPWD1, PRC1, PRCP, PRDM11, PRDM15, PRDM4, PRDX5, PRDX6, PREB, PRELID3A, PRELID3B, PREPL, PRH1, PRICKLE1, PRIM1, PRKAR1A, PRKAR2A, PRKAR2B, PRKCE, PRKCSH,
PRKDC, PRKRA, PRKRIP1, PRMT2, PRMT2IP, PRMT3, PRMT9, PROKR1, PRPF3, PRPF39, PRPF40B, PRPF8, PRR14L, PRR15, PRR29, PRR3, PRR4, PRRT3, PRTG, PSAP, PSD, PSEN2, PSIP1, PSMA7, PSMA8,
PSMB8, PSMB9, PSMC4, PSMC5, PSMD12, PSMD3, PSMD6, PSMG2, PSPC1, PSPH, PSTK, PSTPIP2, PTBP1, PTCD3, PTCH1, PTGES2, PTGES3L, PTGR2, PTGS1, PTH1R, PTK2B, PTK7, PTP4A1, PTPN20, PTPRA,
PTPRD, PTRHD1, PTS, PTTG1IP, PUDP, PUM1, PUM2, PURA, PURG, PWP1, PXK, PYCR3, PYGB, PYGL, PYGO1, PYGO2, QRICH1, QSER1, QSOX1, QTGAL, R3HDM2, RAB10, RAB11FIP3, RAB11FIP5, RAB14,
RAB18, RAB1A, RAB1B, RAB20, RAB23, RAB30, RAB33B, RAB35, RAB8A, RABEP1, RABEP2, RABEPK, RABGAP1L, RABGGTA, RABIF, RABL2B, RAD21, RAD23A, RAD23B, RAD50, RAD51, RAD51C, RAD52, RAD54B, RAD9A,
RAD9B, RADX, RAE1, RAF1, RAG1, RALGAPB, RALGPS1, RALY, RALYL, RAN, RANBP1, RANBP3, RAPGEF5, RAPGEF6, RAPH1, RARS2, RASL11A, RASL11B, RASSF4, RASSF5, RAVER1, RBAK, RBAK-RBAKDN, RBBP4, RBBP8,
RBCK1, RBL1, RBL2, RBM12, RBM12B, RBM14, RBM15, RBM26, RBM38, RBM43, RBM47, RBM6, RBM7, RBM8A, RBMX, RBMX2, RBSN, RCBTB2, RCC1, RCC2, RCCD1, RCN3, RCOR1, RCOR2, RDH10,
RDH11, RDH13, RDM1, RDX, REEP2, REEP4, REEP6, RELA, RELCH, RELL2, REPIN1, REPS2, RER1, RERG, RESF1, RETREG2, RETREG3, REXO2, RFESD, RFX1, RFX2, RFXANK, RFXAP, RGS12, RGS2,
RHBDL1, RHOB, RHOBTB3, RHOF, RHOH, RHOT1, RHPN1, RIBC2, RIF1, RIIAD1, RILP, RIMKLB, RINL, RIOK1, RIOK2, RIOX2, RLN1, RMDN2, RMDN3, RMI1, RMI2, RMND1, RNASEH2C, RNASET2, RNF123,
RNF13, RNF138, RNF139, RNF141, RNF144B, RNF145, RNF149, RNF152, RNF167, RNF168, RNF170, RNF187, RNF19B, RNF212, RNF216, RNF220, RNF32, RNF38, RNF40, RNF41, RNF7, RNF8, RNFT2, RNPEP, RNPEPL1,
ROBO3, ROCK2, ROMO1, RPA1, RPA3, RPGRIP1, RPH3A, RPIA, RPL10, RPL14, RPL19, RPL22, RPL22L1, RPL28, RPL30, RPL32, RPL35, RPL36, RPL36AL, RPL6, RPL7, RPL8, RPL9, RPN1, RPP30,
RPP38, RPRD1A, RPRD1B, RPRD2, RPRM, RPS20, RPS25, RPS27A, RPS4X, RPS5, RPS6KA5, RPS6KB1, RPUSD4, RRAGA, RRAS, RRAS2, RRM2B, RRP1, RRP12, RRP9, RSBN1, RSBN1L, RSL1D1, RSPO3, RSRC1,
RSRP1, RTL10, RTL8A, RTN3, RUBCN, RUNDC1, RUNDC3B, RUNX2, RUNX3, RUSC1, RUVBL2, RWDD1, RWDD2A, RWDD3, RXRB, S100PBP, S1PR1, SACM1L, SAE1, SAFB, SAFB2, SAMD11, SAMHD1, SAMM50, SANBR,
SAP18, SAP30, SARAF, SARS1, SART1, SAV1, SAXO1, SAYSD1, SBNO1, SBNO2, SC5D, SCAF8, SCAMP1, SCAMP5, SCAPER, SCARB2, SCCPDH, SCN4B, SCO2, SCPEP1, SCRIB, SDAD1, SDC1, SDCCAG8, SDHA,
SDHAF2, SDHAF3, SDHB, SDK1, SEC11C, SEC14L1, SEC22C, SEC23B, SEC61B, SEC61G, SECISBP2, SELENOH, SELENOI, SELENOM, SELENOT, SELENOW, SEMA3C, SEMA4B, SEMA6A, SEMA7A, SENP2, SEPHS1, SEPSECS, SEPTIN11, SEPTIN7,
SERGEF, SERP1, SERPINB11, SERPINB13, SERPINB5, SERPINB7, SERPINI1, SERTAD1, SESN1, SETBP1, SETD4, SETD7, SETX, SF1, SF3A2, SF3B2, SF3B4, SFI1, SFMBT2, SFR1, SFT2D3, SFXN2, SFXN3, SFXN5, SGF29,
SGMS1, SGPP1, SGTA, SH2D7, SH3BGR, SH3YL1, SHANK2, SHC4, SHLD3, SHMT1, SIDT2, SIGLEC15, SIKE1, SIL1, SIN3B, SINHCAF, SIPA1, SIRAL1, SIRAL2, SIRPA, SIRT1, SIRT5, SIRT6, SIRT7, SIX1,
SIX5, SKA1, SKA3, SKAP2, SKIC3, SKIL, SKP2, SLAIN1, SLC11A2, SLC12A2, SLC14A1, SLC16A1, SLC16A6, SLC17A5, SLC1A4, SLC20A1, SLC20A2, SLC25A11, SLC25A19, SLC25A23, SLC25A24, SLC25A29, SLC25A37, SLC25A38, SLC25A51,
SLC26A6, SLC27A3, SLC27A4, SLC29A1, SLC2A11, SLC2A13, SLC2A6, SLC2A8, SLC30A5, SLC35A4, SLC35A5, SLC35B3, SLC35D1, SLC35E3, SLC35E4, SLC35F2, SLC35F6, SLC38A12, SLC38A2, SLC38A9, SLC39A10, SLC39A11, SLC39A13, SLC39A6, SLC39A7,
SLC43A3, SLC45A4, SLC46A3, SLC5A3, SLC66A1, SLC66A3, SLC67A2, SLC6A17, SLC6A6, SLC6A9, SLC75A1, SLC9B1, SLFN11, SLFN12L, SLFN13, SLX4, SMAD2, SMAD3, SMAD4, SMAD5, SMAP2, SMARCA4, SMARCC1, SMARCC2, SMARCD3,
SMARCE1, SMC1B, SMC6, SMG9, SMIM14, SMIM19, SMIM7, SMPD2, SMPDL3A, SMTN, SMYD2, SMYD3, SMYD4, SNAI1, SNAI2, SNAP23, SNAP47, SNAPC1, SNAPC3, SND1, SNRK, SNRNP200, SNRNP25, SNRNP35, SNRNP70,
SNRPB2, SNRPF, SNRPG, SNRPN, SNURF, SNX1, SNX12, SNX14, SNX15, SNX16, SNX17, SNX24, SNX3, SNX4, SOCS2, SORBS3, SORL1, SOS1, SOX6, SOX8, SP140, SP3, SP9, SPACA5, SPAG7,
SPAST, SPATA13, SPATA20, SPATA24, SPATA4, SPATA7, SPATS2L, SPC24, SPC25, SPCS1, SPCS2, SPCS3, SPDL1, SPECC1, SPECC1L, SPEN, SPG11, SPG7, SPHK1, SPIB, SPICE1, SPIN1, SPMIP4, SPOUT1, SPPL2B,
SPPL3, SPRED1, SPRING, SPRTN, SPRY1, SPRYD7, SPTAN1, SPTBN1, SPTLC1, SPTLC2, SPTY2D1, SRCIN1, SRD5A1, SRD5A3, SRGAP1, SRP54, SRPK1, SRPRB, SRRM1, SRRM2, SRRM5, SRRT, SRSF1, SRSF10, SRSF2,
SRSF3, SRSF5, SRSF6, SS18, SS18L1, SS18L2, SSB, SSBP1, SSBP2, SSBP3, SSC4D, SSH2, SSNA1, SSR1, SSTR2, SSU72, SSX2IP, ST3GAL1, ST8SIA1, ST8SIA4, STAG1, STAMBPL1, STARD10, STARD4, STARD6,
STARD7, STAT1, STAU1, STEAP1, STIL, STIM1, STIM2, STK10, STK32C, STK38, STKLD1, STPG2, STRIP1, STRN, STT3A, STT3B, STX12, STX8, SUCLA2, SUCLG1, SUCLG2, SUCO, SUGCT, SUGP2, SULT6B1,
SUMF2, SUMO2, SUPT16H, SUPT20H, SUPT4H1, SUPT5H, SURF1, SURF2, SURF4, SURF6, SWI5, SWT1, SYBU, SYMPK, SYNE2, SYNGR4, SYNJ2, SYNM, SYNPO2, SYPL1, SYS1, SYS1-DBNDD2, SYT9, SYVN1, SZRD1,
TAB2, TAC1, TACC3, TAF13, TAF15, TAF1B, TAF1C, TAF1D, TAF4B, TAFA2, TALDO1, TAOK1, TAOK2, TAP1, TARBP1, TARS2, TAS2R14, TASOR2, TATDN2, TAX1BP3, TBC1D14, TBC1D19, TBC1D2, TBC1D20, TBC1D23,
TBC1D25, TBC1D2B, TBC1D32, TBC1D5, TBC1D7, TBCA, TBCB, TBCCD1, TBK1, TBXAS1, TCEA1, TCEANC2, TCF3, TCF4, TCF7L1, TCP11L1, TDH, TDP2, TDRD3, TDRKH, TECR, TEDC1, TEDC2, TENT4B, TENT5A,
TERF2IP, TES, TESC, TEX14, TEX30, TFAM, TFAP4, TFB2M, TFDP2, TFE3, TFG, TFRC, TGDS, TGFA, TGFB1, TGFB2, TGFB3, TGIF1, TGOLN2, THAP11, THAP12, THAP5, THAP7, THAP8, THEM6,
THNSL1, THOC1, THOC3, THOP1, THRA, THSD4, THUMPD1, THYN1, TIA1, TICRR, TIGD1, TIGD4, TIGD6, TIMM10, TIMM13, TIMM21, TIMM29, TIMM44, TIMM9, TIMP1, TIMP2, TINF2, TIPIN, TIRAP, TK2,
TLCD3B, TLCD4, TLCD4-RWDD3, TLE3, TLE5, TLN2, TM2D3, TM7SF3, TM9SF2, TMBIM6, TMCC1, TMCC2, TMCO1, TMED3, TMED4, TMED5, TMED9, TMEM106B, TMEM115, TMEM127, TMEM129, TMEM131, TMEM141, TMEM143, TMEM14B,
TMEM14C, TMEM14EP, TMEM154, TMEM160, TMEM161B, TMEM165, TMEM167B, TMEM170A, TMEM170B, TMEM175, TMEM177, TMEM182, TMEM184C, TMEM185A, TMEM191B, TMEM198, TMEM200B, TMEM209, TMEM237, TMEM243, TMEM250, TMEM255B, TMEM38A, TMEM39A, TMEM43,
TMEM44, TMEM52, TMEM59, TMEM59L, TMEM60, TMEM63A, TMEM63B, TMEM65, TMEM69, TMEM87A, TMEM9, TMEM91, TMTC4, TMUB2, TMX4, TNFAIP3, TNFAIP8, TNFRSF11A, TNFRSF8, TNIP2, TNKS2, TNNI3K, TNRC18, TNRC6A, TOLLIP,
TOM1L1, TOMM20, TOMM20L, TOMM40, TOMM5, TOMM7, TOP1, TOR1A, TOR1AIP1, TOR1B, TP53RK, TPD52, TPGS1, TPK1, TPM1, TPMT, TPP2, TPR, TPRA1, TPST1, TPT1, TPX2, TRA2B, TRADD, TRAF6,
TRAM1, TRAM2, TRAPPC1, TRAPPC13, TRAPPC14, TRAPPC2, TRAPPC2B, TRAPPC3, TRAPPC4, TRAPPC5, TRAPPC9, TRERF1, TRIB2, TRIM2, TRIM23, TRIM24, TRIM25, TRIM28, TRIM29, TRIM33, TRIM35, TRIM36, TRIM39, TRIM46, TRIM52,
TRIM59, TRIM61, TRIM8, TRIM9, TRIT1, TRMO, TRMT11, TRMT112, TRMT1L, TRMT2A, TRMT44, TRMT6, TRMT61B, TRNAU1AP, TRNT1, TRPC1, TRPM7, TRUB2, TSACC, TSC22D1, TSC22D2, TSEN15, TSEN2, TSEN34, TSEN54,
TSGA10, TSLIG1, TSLIG3A, TSLIG3C, TSN, TSPAN10, TSPAN12, TSPAN13, TSPAN3, TSPAN4, TSSC4, TSTD3P, TTC12, TTC14, TTC21A, TTC21B, TTC24, TTC32, TTI1, TTK, TUBA1B, TUBA4A, TUBB, TUBB2A, TUBB6,
TUBD1, TUBG1, TUBG2, TUSC2, TUT1, TWIST1, TXNDC11, TXNDC15, TXNL1, TXNRD1, TYMP, TYW1B, TYW3, TZMP1, U2AF2, U2SURP, UBA2, UBA52, UBAP2, UBE2D4, UBE2E1, UBE2Q2, UBE2S, UBE2V1, UBE2Z,
UBE3D, UBQLN1, UBXN2A, UBXN2B, UBXN4, UBXN7, UCHL1, UCK1, UCKL1, UCP2, UFSP2, UGDH, UGT8, UHMK1, UHRF2, UIMC1, ULK3, UMAD1, UNC45A, UNC50, UNG, UPF1, UPF2, UPK3BL1, UQCC1,
UQCC2, UQCC5, UQCR10, UQCR11, UQCRB, UQCRC1, URGCP, USB1, USP10, USP11, USP13, USP15, USP21, USP22, USP24, USP28, USP3, USP37, USP38, USP43, USP46, USP47, USP53, USP9X, USPL1,
UTP14A, UTP18, UTP20, UTP23, UTS2B, UVRAG, UVSSA, VAMP1, VAMP4, VAPA, VAPB, VARS2, VAV3, VCF1, VCPIP1, VCPKMT, VDAC1, VDAC3, VDR, VGF, VGLL3, VGLL4, VIM, VIRMA, VKORC1,
VMAC, VOPP1, VPS11, VPS13A, VPS13C, VPS26B, VPS26C, VPS28, VPS29, VPS35L, VPS4B, VPS72, VRK1, VRK2, VRK3, VSNL1, WARS2, WAS, WASHC4, WASHC5, WASL, WBP1, WBP4, WDFY2, WDPCP,
WDR1, WDR12, WDR13, WDR17, WDR18, WDR19, WDR4, WDR41, WDR43, WDR44, WDR45, WDR47, WDR5, WDR53, WDR55, WDR59, WDR5B, WDR62, WDR70, WDR77, WDR89, WDR91, WDTC1, WEE1, WFS1,
WHAMM, WHRN, WIPF2, WIPI1, WIPI2, WNT10A, WNT2B, WRN, WRNIP1, WWOX, WWP1, XPO5, XPO6, XPO7, XRCC1, XRCC2, XRCC3, XRCC5, XRCC6, XRRA1, XXYLT1, YARS1, YBEY, YBX1, YEATS4,
YIPF2, YJU2B, YPEL3, YPEL5, YTHDC1, YTHDC2, YTHDF3, YWHAE, YWHAQ, YY1AP1, ZAR1L, ZBED11, ZBED4, ZBED5, ZBTB1, ZBTB12, ZBTB14, ZBTB17, ZBTB18, ZBTB20, ZBTB25, ZBTB4, ZBTB41, ZBTB42, ZBTB43,
ZBTB49, ZBTB7C, ZC2HC1A, ZC2HC1C, ZC3H15, ZC3H8, ZC4H2, ZCCHC10, ZCCHC12, ZCCHC2, ZCRB1, ZCWPW1, ZDHHC12, ZDHHC16, ZDHHC2, ZDHHC21, ZEB1, ZFAND3, ZFAND4, ZFAT, ZFP36L1, ZFP36L2, ZFP64, ZFP69B, ZFP82,
ZFPL1, ZFTA, ZFTRAF1, ZFX, ZFYVE21, ZHX1, ZHX1-C8orf76, ZHX3, ZKSCAN8, ZMAT3, ZMAT5, ZMIZ1, ZMYM1, ZMYM4, ZMYM5, ZMYM6, ZMYND10, ZMYND12, ZNF12, ZNF14, ZNF140, ZNF148, ZNF17, ZNF174, ZNF177,
ZNF18, ZNF182, ZNF185, ZNF19, ZNF207, ZNF215, ZNF227, ZNF248, ZNF25, ZNF264, ZNF277, ZNF280B, ZNF281, ZNF286A, ZNF302, ZNF319, ZNF321P, ZNF324, ZNF324B, ZNF326, ZNF329, ZNF331, ZNF33A, ZNF346, ZNF347,
ZNF367, ZNF391, ZNF398, ZNF41, ZNF410, ZNF416, ZNF420, ZNF428, ZNF43, ZNF451, ZNF460, ZNF461, ZNF473, ZNF483, ZNF484, ZNF487, ZNF497, ZNF510, ZNF518A, ZNF518B, ZNF524, ZNF526, ZNF532, ZNF540, ZNF547,
ZNF548, ZNF551, ZNF552, ZNF554, ZNF559, ZNF571, ZNF575, ZNF576, ZNF580, ZNF581, ZNF582, ZNF583, ZNF584, ZNF589, ZNF607, ZNF610, ZNF611, ZNF624, ZNF627, ZNF638, ZNF639, ZNF641, ZNF654, ZNF669, ZNF672,
ZNF674, ZNF688, ZNF692, ZNF701, ZNF709, ZNF710, ZNF713, ZNF717, ZNF721, ZNF74, ZNF740, ZNF747, ZNF761, ZNF766, ZNF773, ZNF775, ZNF780A, ZNF780B, ZNF782, ZNF787, ZNF8, ZNF816, ZNF83, ZNF837, ZNF845,
ZNF846, ZNF865, ZNF875, ZNFX1, ZNHIT2, ZNHIT3, ZNRD2, ZRSR2, ZSCAN30, ZSCAN32, ZSCAN5A, ZYG11B, ZZZ3
